YBX3 (Y-box binding protein 3)
Homo sapiens, ChEA3, ARCHS4 co-expression library

Content: the 300 genes whose expression follows the factor's most closely across public RNA-seq samples

Co-expressed genes (300):
TNNT1 MYOZ1 MYOT TNNT3 SLN CASQ1 PYGM TCAP TNNI2 CKM FHL3 TMOD4 CACNA1S MYBPC2 NRAP ANKRD23 COX6A2 MYLK2 TRIM54 ENO3 SYPL2 KLHL38 MB PERM1 DHRS7C
SMTNL1 MYF6 MYPN AMPD1 STAC3 ASB10 PGAM2 FITM1 RPL3L DUSP13B ACTA1 SCN4A SMTNL2 TXLNB MYBPC1 TNNC2 MYH2 SMCO1 ATP2A1 LMOD2 RYR1 ACTN2 ADSS1 OBSCN JPH2
SRL FBP2 PPP1R3A TNNC1 COQ8A UCP3 MYL1 MYADML2 PACSIN3 CMYA5 CKMT2 MYO18B CACNG1 LDB3 RBM38 KLHL40 MYOM2 HJV KLHL41 SGCA PDLIM3 ACTN3 DUSP29 LRRC14B SLC25A39
MYOM1 XIRP2 JPH1 ASB2 SMPX APOBEC2 TMEM38A SVIL NEB LRRC30 KIF1C TPM2 RAD23A DCAF6 VGLL2 LRRC39 PRKAG3 FHL1 CSRP3 TRIM63 SEMA6C MYH1 ANKRD2 CLCN1 EHBP1L1
MYH7 KLHL31 MYL2 NT5C1A TRDN RNF10 RBM24 STYXL2 USP13 MFN2 DES MYOM3 MYOZ3 SGCG SMYD1 FBXO40 UNC45B SPEG MYL11 MYL3 ALAS2 ADIPOR1 PLPP7 TCEA3 ALPK3
PGM1 COX7A1 ADPRHL1 KCNJ12 CORO6 PPP1R3C GMPR KBTBD13 MYO18A MUSTN1 TMEM52 DYRK1B TRIP10 PHKA1 DCAF12 GYPC CTDNEP1 ABRA MACROD1 SYNPO SH3BGR TTN CA3 OR2W3 NFE2L1
PTP4A3 FOXO4 LRRC20 AGL CACNG6 R3HDM4 CARM1 CLIC5 HSPB6 SYNPO2 PRKACA FXYD1 CALML6 MKNK2 ESRRA MSS51 WDTC1 UBXN6 FLII SHISA4 CAV3 PEBP4 CLTCL1 DMTN TNNI1
HSPB7 FKBP8 PFKFB1 NMRK2 FYCO1 PHOSPHO1 STRADB RTN2 OGDH DVL1 ATP2A2 RXRA LRRC2 PABPC4 GYS1 DYSF CAPN3 GPD1L ART1 DNASE1L1 RNF123 ASB5 MARCHF8 OPTN SYNPO2L
ZNF865 SLC25A37 PFKM KIF13A FBXO7 S100A1 MAP7D1 TACC2 MAST2 MIMS2 CLUH SPTB BCL2L1 CDC34 SNTA1 ZNF106 ASB12 IDI2 HRC PPTC7 ZBTB47 YBX1 MED25 STK11 LBX1
NEXN NATD1 DDIT4L BTBD1 MYOZ2 BAG6 FLNC PPP1R3B PADI2 HSPB8 VASP MEF2D SLC25A4 ANXA11 GSPT1 PDE4DIP SRPK3 FBXO32 RPL7P3 STK40 HDGF CACNB1 ECPAS HNRNPUL1 PINK1
AKT1S1 MKRN1 SH3BP5L EPB41 MAPKAPK2 FABP3 BAG1 MAPK12 SIX1 XIRP1 DAZAP1 BIN1 ASB15 IP6K3 FHOD1 MLXIP NFIC PPP6R1 USP19 EGLN1 ZYX CSNK1G2 AK1 ANK1 SETD7
HHATL TEAD4 RHOBTB1 RILP OAZ1 CASQ2 NIBAN1 SYNM UPF1 MAP2K2 PXN EIF4G1 MAPKAPK3 ZNF598 RRAD NOP9 NPRL3 ZNF787 PBX2 SBNO2 CCDC69 MAF1 INPPL1 UBE2M YPEL3
